Disease: thrombotic thrombocytopenic purpura
Species: Mus musculus
Database: Rat Genome Database disease ontology annotations
Description: An acquired, congenital, or familial disorder caused by PLATELET AGGREGATION with THROMBOSIS in terminal arterioles and capillaries. Clinical features include THROMBOCYTOPENIA; HEMOLYTIC ANEMIA; AZOTEMIA; FEVER; and thrombotic microangiopathy. The classical form also includes neurological symptoms and end-organ damage, such as RENAL FAILURE.
Identifier: DOID:10772
Synonyms: congenital microangiopathic hemolytic anemia; congenital thrombotic thrombocytopenic purpura; deficiency of Upshaw factor; familial thrombotic microangiopathy; Familial Thrombotic Thrombocytopenia Purpura; Familial Thrombotic Thrombocytopenic Purpura
Parent terms: is a thrombophilia; is a Thrombocytopenic Purpura
Child terms with annotated genes: Thrombotic Thrombocytopenic Purpura, Acquired (2)
Evidence codes: IMP mutant phenotype; ISO sequence orthology

Genes annotated directly (11):
- Proc (protein C): ISO PMID:10936861
- F3 (coagulation factor III, tissue factor): ISO from CTD PMID:7740478
- Tfpi (tissue factor pathway inhibitor): ISO from CTD PMID:7740478 | treatment, ISO PMID:7740478
- Pkd1 (polycystin 1, transient receptor potential channel interacting): ISO from ClinVar PMID:25741868
- Adamts13 (ADAM metallopeptidase with thrombospondin type 1 motif 13): IMP PMID:16200209; ISO from OMIM; ISO from ClinVar PMID:11586351; 5 more
- Ap4m1 (adaptor-related protein complex AP-4, mu 1): ISO from ClinVar PMID:24700674
- Cd36 (CD36 molecule): ISO PMID:7529543
- Thbd (thrombomodulin): ISO from CTD PMID:7740478
- Cd46 (CD46 antigen, complement regulatory protein): ISO from ClinVar PMID:25741868
- Cfi (complement component factor i): ISO from ClinVar PMID:25741868
- H2-Ab1 (histocompatibility 2, class II antigen A, beta 1): ISO PMID:19922436

Further genes annotated to more specific terms (1):
Vwf
